BOK (Homo sapiens): relations recorded in MSigDB transcription factor motif sets

BOK has its expression controlled by ARNT; FOXA1; FOXJ1; LEF1; MAX; MYC; NR2F2; PPARA.